Organism: Homo sapiens
Source: Human Phenotype Ontology gene annotations

Genes with this phenotype in their diseases (4):
- LPAR6 (lysophosphatidic acid receptor 6): hypotrichosis 8 (OMIM:278150)
- LIPH (lipase H): hypotrichosis 7 (OMIM:604379, 1/1)
- NEK9 (NIMA related kinase 9): Nevus comedonicus syndrome (ORPHA:64754, very frequent)
- LRP1 (LDL receptor related protein 1): keratosis pilaris atrophicans (OMIM:604093, 4/4)

Phenotype: Comedo
A clogged cutaneous sebaceous follicle, which is a cutaneous gland that secretes sebum (usually into a hair follicle).
Identifier: HP:0025249
Parent terms: is a Localized skin lesion
